# (S)-ZINC-3573

Organism: Homo sapiens
Source: Probes & Drugs

Targets (5):
- ADRA1B (adrenoceptor alpha 1B): biochemical pActivity 5.64
- HTR1D (5-hydroxytryptamine receptor 1D): biochemical pActivity 5.53
- HTR3A (5-hydroxytryptamine receptor 3A): biochemical pActivity 5.44
- HTR6 (5-hydroxytryptamine receptor 6): biochemical pActivity 5.96
- TMEM97 (transmembrane protein 97): biochemical pActivity 6.01
